Organism: Mus musculus
Source: miEAA, GO Annotations indirect mature

microRNAs (12):
mmu-miR-466f-5p, mmu-miR-466d-5p, mmu-miR-466m-5p, mmu-miR-466k, mmu-miR-466h-5p, mmu-miR-466q, mmu-miR-466n-5p, mmu-miR-224-5p, mmu-miR-466j, mmu-miR-466i-5p, mmu-miR-669m-5p, mmu-miR-466f

microRNA set: negative regulation by host of viral process (GO:0044793)
